Organism: Homo sapiens
Source: ChEA3, GTEx co-expression library
Content: the 300 genes whose expression follows the factor's most closely across GTEx samples

Co-expressed genes (300):
BECN1, RGP1, RAB5B, CBLL1, SLC38A1, FBXO30, SVIL, MAP3K20, KBTBD4, GDE1, EPHA7, SYNPO2, NIBAN1, ZNF407, RPS6KA5, ZNF629, ZNF142, POLR2B, TNPO3, SYNM, RPTOR, MAVS, WDR82, NOP9, PALLD,
UBE3C, PRUNE2, SYDE2, USP34, USP9X, HERC2, BCL9, CENPBD1P, ANKRD27, DGKG, BLTP2, BRCC3, TSTD2, C6orf47, ZNF747, ZNF134, CHCHD4, TAF6, UBE4B, RNASEH1, TRMT61B, KPNA6, ZNF778, CACNB2, PGM5,
RPUSD2, LCMT2, DDX6, OPA3, RNF26, CHRM3, TMEM252, SMC1A, PURA, KIAA0232, SMCR8, POPDC1, ZNF48, DNAJC11, HSPB8, C5orf22, HCCS, UBE3B, ICE1, FBXL18, RTL6, SLMAP, AMOTL1, MUL1, TMEM186,
ZNG1B, SLC2A12, G3BP2, TOX4, DLD, KCNMA1, ZNF79, DDX19A, TAX1BP1, MED20, ZNF425, HPS6, MBD5, WDR44, DNAJB5, UBE4A, VCL, BRD3, FOXF2, SMC2-DT, NBN, RPRD2, TRIM44, CSDE1, ARSB,
DCLRE1A, FAN1, SYNC, ZFP3, ZSCAN21, LINC00163, RGMB, RUNDC1, XK, VEZF1, PRMT5, SLC2A4, ABCD4, TIRAP, MTFMT, PARS2, RAB3GAP1, TYW2, MYH11, SAE1, PDCL3, NARS1, TIMM22, MRPS17, CHMP7,
COL4A6, PSMD1, PTCD1, NEXN, ACTR1A, ANTXR2, SLC7A6OS, ZNF518B, LSM11, TPM1, CLIP1, SRR, IPO7, THAP9-AS1, MYLK, DDX1, LCLAT1, CHMP3, RNF150, THAP1, TSR1, PLA2G2C, NRDE2, MAPKAP1, THRAP3,
TACR2, KCNMB1, ARMC8, MFAP1, KCNQ4, ARMC9, AP5M1, MTX3, IGSF9B, EPM2A, BAZ1B, INPP5A, MRPL35, NFIC, SMG8, FAM120A, ZNF174, IDH3A, TMEM219, HNRNPUL2, DPH3, GTF2E1, COQ7, HDAC4, SRF,
SORBS1, ELP3, WLS, MED1, ABCF2, KAT5, UFSP1, JPH2, MLLT1, KLHL27, RPAP3, PPM1L, RNF20, ELAC2, MTOR, KCNB1, OPA1, BCL2L13, USP19, ASH1L, TTF1, PANK4, PDE12, SMAP1, ARIH2,
ZSWIM1, ZBTB6, MRPS35, ATE1, ATL2, TUBGCP4, ZSCAN20, NT5DC3, NIF3L1, SENP3, CSTF2T, RAD50, THAP11, WASHC2C, TRIM32, ZNF324B, AFG3L2, MFN2, FAM168B, HIF1AN, KIAA1143, EIF3A, ZNF71, NKX6-1, RAB4A,
PDZRN3, DUSP3, RGMA, CHERP, MAZ, CCDC69, PPP1R12A, KDM3B, DNAJC24, HMGN4, AAR2, MBNL1-AS1, ZNF45, RTF1, TADA2B, BRF2, WDCP, DBR1, TAF9B, NCKAP1, ERCC6L2-AS1, FASTKD5, ABCC1, NUBP1, PITPNB,
NOMO2, PRKAG1, SEMA3A, MRPS18C, ZNF106, CHUK, LRRC47, LSM1, KPNA4, SNAP29, NTN1, TIMM44, SLC25A12, CNST, FNBP1, EHBP1L1, RAP1A, DNAAF5, NCOR1, APOOL, GIN1, KLHL23, GOSR1, PPP1R12B, SLC35E2A,
MSANTD4, ALG11, PDHB, RNF121, TBCC, GPATCH4, GYG1, METTL2A, PPP1CB, TES, LYRM2, STOML2, TTC23, RPAP1, ZNF480, PPARGC1B, ZNF322, TRAPPC13, MAGEB17, ZNF155, USP10, FASTKD2, SETD1B, RNF41, ZNF41

Transcription factor: GLYR1 (glyoxylate reductase 1 homolog)
